GO term: response to amino acid
Species: Caenorhabditis elegans
Database: Gene Ontology annotations
Description: Any process that results in a change in state or activity of a cell or an organism (in terms of movement, secretion, enzyme production, gene expression, etc.) as a result of an amino acid stimulus. An amino acid is a carboxylic acids containing one or more amino groups.
Identifier: GO:0043200
Synonyms: response to amino acid stimulus
Parent terms: is a response to acid chemical
Child terms with annotated genes: response to L-leucine (2); cellular response to amino acid stimulus (5); response to methionine (2)
Aspect: biological process
Evidence codes: IGI genetic interaction; IMP mutant phenotype

Genes annotated directly (1):
- deg-1 (Degenerin deg-1): involved in, IGI with acd-1 PMID:18701922; IMP PMID:18701922

Further genes annotated to more specific terms (7):
mel-26, lmtr-2, gcy-22, sesn-1, lmtr-5, che-1, lmtr-3
